deoxyinosine catabolic process
Rattus norvegicus, Gene Ontology annotations

The chemical reactions and pathways resulting in the breakdown of deoxyinosine, hypoxanthine deoxyriboside.

Identifier: GO:0006149
Synonyms: deoxyinosine breakdown; deoxyinosine catabolism; deoxyinosine degradation
Parent terms: is a deoxyinosine metabolic process; is a 2'-deoxyribonucleoside catabolic process; is a purine deoxyribonucleoside catabolic process
Aspect: biological process
Evidence codes: IBA biological aspect of ancestor; IDA direct assay; IEA electronic annotation; ISO sequence orthology

Genes annotated directly (4):
- Pnp (purine nucleoside phosphorylase): acts upstream of or within, ISO | involved in, IBA; ISO
- Xdh (xanthine dehydrogenase): acts upstream of or within, IDA PMID:1619276 | involved in, IEA; ISO
- Urad (ureidoimidazoline (2-oxo-4-hydroxy-4-carboxy-5-) decarboxylase): involved in, ISO
- Urah (urate (5-hydroxyiso-) hydrolase): involved in, IEA
